PENTABROMOPHENOL
Homo sapiens, Harmonizome dataset DGIdb Drug Targets 2026

Link: https://dgidb.org/results?searchType=drug&searchTerms=PENTABROMOPHENOL
Set type: drug
Association: protein-drug associations by data aggregation and curation
Measurement: association by data aggregation

Genes (13):
FASN, RAPGEF3, RAPGEF4, NR1H4, KAT2A, NR3C1, PLK1, FEN1, HPGD, ESR1, BAZ2B, HSD17B10, IDH1
